# Selective tooth agenesis

Organism: Homo sapiens
Source: DisGeNET, all sources
Class: Finding

Score 0.1 to 0.3 (8):
ATR, CDH3, FLNA, GJA1, WNT10B, TP63, CEP152, GREM2

UMLS: C1970308
